Organism: Homo sapiens
Source: Human Protein Atlas

Genes (135):
ANLN, APOBEC3B, ARHGAP11B, ASF1B, ASPM, AURKB, BIRC5, BLM, BRCA1, BRCA2, BRIP1, BUB1, BUB1B, C5orf34, CCNA2, CCNB1, CCNB2, CCNF, CDC20, CDC25A, CDC25C, CDC45, CDCA2, CDCA5, CDCA8,
CDK1, CDKN3, CENPA, CENPE, CENPF, CENPI, CENPK, CENPM, CENPU, CEP55, CHAF1B, CHEK1, CKAP2L, CLSPN, DDIAS, DEPDC1, DEPDC1B, DIAPH3, DLGAP5, DTL, E2F2, E2F7, E2F8, EME1, ERCC6L,
ESCO2, ESPL1, EXO1, FAM111B, FANCA, FANCD2, FANCI, FBXO43, FOXM1, GINS1, GINS2, GTSE1, HASPIN, HJURP, HMMR, HROB, IQGAP3, KIF11, KIF14, KIF15, KIF18A, KIF18B, KIF20A, KIF23, KIF2C,
KIF4A, KIFC1, KNL1, LMNB1, MCM10, MELK, MKI67, MTFR2, MYBL2, NCAPG, NCAPH, NDC80, NEIL3, NEK2, NUF2, ORC6, PARPBP, PBK, PCLAF, PIMREG, PKMYT1, PLK1, PLK4, POLQ, PRC1,
PRR11, PSRC1, PTTG1, RACGAP1, RAD51, RAD51AP1, RAD54L, RDM1, RECQL4, RRM2, RTKN2, SACK1D, SAPCD2, SGO1, SHCBP1, SKA1, SKA3, STIL, STMN1, TACC3, TCF19, TK1, TOP2A, TPX2, TRAIP,
TROAP, TYMS, UBE2C, UBE2T, UHRF1, WDR62, WDR76, XRCC2, ZNF367, ZWINT

Gene class: Adrenal gland - Mitotic cells (Adrenal gland) (cell type enriched in tissue)
